# cytokine precursor processing (GO:0140447)

Organism: Homo sapiens
Source: miEAA, GO Annotations indirect mature

microRNAs (10):
hsa-miR-4712-3p hsa-miR-34a-5p hsa-miR-6837-3p hsa-miR-6515-3p hsa-miR-6754-3p hsa-miR-1236-3p hsa-miR-337-3p hsa-miR-202-5p hsa-miR-412-3p hsa-miR-107
